# postsynaptic density membrane

Organism: Drosophila melanogaster
Source: Gene Ontology annotations
Aspect: cellular component
Evidence codes: IBA biological aspect of ancestor; IDA direct assay; IEA electronic annotation

The membrane component of the postsynaptic density. This is the region of the postsynaptic membrane in which the population of neurotransmitter receptors involved in synaptic transmission are concentrated.

Genes annotated directly (2):
- Cln7 (Cln7): located in, IDA PMID:28365214
- inaE (inactivation no afterpotential E): located in, IEA

Genes annotated directly: is active in, IBA (20):
Cals, clumsy, dlg1, GluRIA, GluRIB, GluRIIA, GluRIIB, GluRIIC, GluRIID, GluRIIE, Grik, Ir21a, Ir64a, Ir75d, Ir76b, Ir8a, Ir93a, KaiR1D, Nmdar2, siz

Identifier: GO:0098839
Parent terms: is a postsynaptic specialization membrane; part of postsynaptic density
